Organism: Mus musculus
Source: miEAA, GO Annotations indirect mature

microRNAs (44):
- mmu-miR-1896
- mmu-miR-592-5p
- mmu-miR-434-3p
- mmu-miR-92a-3p
- mmu-miR-362-3p
- mmu-miR-367-3p
- mmu-miR-9-5p
- mmu-miR-3082-5p
- mmu-miR-297a-5p
- mmu-miR-7211-5p
- mmu-miR-1194
- mmu-miR-363-3p
- mmu-miR-495-3p
- mmu-miR-466q
- mmu-miR-3065-5p
- mmu-miR-92b-3p
- mmu-miR-7052-3p
- mmu-miR-210-5p
- mmu-miR-324-3p
- mmu-miR-676-3p
- mmu-miR-541-5p
- mmu-miR-669c-3p
- mmu-miR-3572-3p
- mmu-miR-15a-5p
- mmu-miR-32-5p
- mmu-miR-223-3p
- mmu-miR-6934-3p
- mmu-miR-3084-3p
- mmu-miR-26a-5p
- mmu-miR-669n
- mmu-miR-25-3p
- mmu-miR-7036a-3p
- mmu-miR-17-5p
- mmu-miR-30e-5p
- mmu-let-7b-5p
- mmu-miR-6380
- mmu-miR-129-5p
- mmu-miR-466f-3p
- mmu-miR-467f
- mmu-miR-329-3p
- mmu-miR-340-5p
- mmu-miR-7b-5p
- mmu-miR-1192
- mmu-miR-19b-3p

microRNA set: heparan sulfate proteoglycan biosynthetic process (GO:0015012)
